Gene set: BIOCARTA_NPC_PATHWAY
Species: Homo sapiens
Database: MSigDB 2026.2.Hs, BioCarta pathways
Description: Mechanism of Protein Import into the Nucleus

Members (11):
- KPNA2 (karyopherin subunit alpha 2)
- KPNB1 (karyopherin subunit beta 1)
- NUP153 (nucleoporin 153)
- NUP210 (nucleoporin 210)
- NUP214 (nucleoporin 214)
- NUP62 (nucleoporin 62)
- NUTF2 (nuclear transport factor 2)
- RAN (RAN, member RAS oncogene family)
- RANBP2 (RAN binding protein 2)
- RANGAP1 (Ran GTPase activating protein 1)
- RCC1 (regulator of chromosome condensation 1)
